PMID29671355-Compound-8
Homo sapiens, DGIdb

Targets (5):
- HDAC1 (histone deacetylase 1): TTD
- HDAC3 (histone deacetylase 3): TTD
- HDAC2 (histone deacetylase 2): TTD
- HDAC6 (histone deacetylase 6): TTD
- HDAC10 (histone deacetylase 10): TTD
